Gene list: WNT5A-dependent internalization of FZD2, FZD5 and ROR2
Species: Homo sapiens
Database: Harmonizome dataset Reactome Pathways 2014
Link: http://www.reactome.org/PathwayBrowser/#/R-HSA-5140745
Set type: pathway

Genes (13):
- AP2A1 (adaptor related protein complex 2 subunit alpha 1)
- AP2B1 (adaptor related protein complex 2 subunit beta 1)
- FZD5 (frizzled class receptor 5)
- FZD2 (frizzled class receptor 2)
- AP2M1 (adaptor related protein complex 2 subunit mu 1)
- CLTB (clathrin light chain B)
- WNT5A (Wnt family member 5A)
- CLTC (clathrin heavy chain)
- AP2S1 (adaptor related protein complex 2 subunit sigma 1)
- CLTA (clathrin light chain A)
- ROR1 (ROR family WNT receptor 1)
- ROR2 (ROR family WNT receptor 2)
- AP2A2 (adaptor related protein complex 2 subunit alpha 2)
